Organism: Homo sapiens
Source: Enrichr library Rare Diseases AutoRIF Gene Lists
Set type: genes associated with a disease
Resource: https://amp.pharm.mssm.edu/geneshot/

Genes (67):
ACAN, AGA, ARC, ATM, BAD, BCL2, BCR, BMP2, C3, C5, C6, C7, CAD, CCN2, CCNB1, CD14, CD34, CD44, CD68, CEACAM5, CFP, COL1A1, COL2A1, CPM, CXCL8,
ERBB2, FAS, FGF2, FGF9, FGFR1, FGFR3, FOXC2, GLI1, GLI3, HGS, HHIP, HIRA, IDE, IDH1, IL10, IL2, IL4, IL5, IL6, KIN, MAL, MALL, MARCO, MKI67, MOS,
PALM, PCNA, POLE, POR, PTX3, RET, RUNX2, SMO, SOX10, SOX9, TCF12, TGFB1, TGFB3, TNF, VEGFA, VWF, WNT4

Gene list: Synovial Chondromatosis
